adenosine deaminase activity
Homo sapiens, miEAA, miRPathDB GO Molecular function mature

microRNAs (3):
hsa-miR-519a-3p, hsa-miR-519b-3p, hsa-miR-519c-3p
